Organism: Rattus norvegicus
Source: Rat Genome Database disease ontology annotations
Evidence codes: ISO sequence orthology; ISS sequence or structural similarity

Genes annotated directly (1):
- Gja1 (gap junction protein, alpha 1): ISO from CTD; ISO from OMIM; ISO from ClinVar PMID:11470490; 1 more

Disease: autosomal recessive craniometaphyseal dysplasia
A craniometaphyseal dysplasia that has material basis in homozygous mutation in the GJA1 gene on chromosome 6q22.
Identifier: DOID:0080802
Synonyms: CMDR; craniometaphyseal dysplasia, autosomal recessive type
Parent terms: is a autosomal recessive disease; is a craniometaphyseal dysplasia; is a Crouzon syndrome
